# negative regulation of myeloid cell differentiation

Organism: Homo sapiens
Source: Gene Ontology annotations
Aspect: biological process
Evidence codes: IDA direct assay; IEA electronic annotation; IMP mutant phenotype; ISS sequence or structural similarity

Any process that stops, prevents, or reduces the frequency, rate or extent of myeloid cell differentiation.

Genes annotated directly (8):
- PAF1 (PAF1 component of Paf1/RNA polymerase II complex): involved in, IDA PMID:20541477
- ZBTB16 (zinc finger and BTB domain containing 16): involved in, IEA; ISS PMID:8541544
- CDK6 (cyclin dependent kinase 6): involved in, IDA PMID:17431401
- LEO1 (LEO1 component of Paf1/RNA polymerase II complex): involved in, IDA PMID:20541477
- PTK2B (protein tyrosine kinase 2 beta): involved in, IMP PMID:15050747
- SKIC8 (SKI8 subunit of superkiller complex): involved in, IDA PMID:20541477
- CDC73 (cell division cycle 73): involved in, IDA PMID:20541477
- CTR9 (CTR9 component of Paf1/RNA polymerase II complex): involved in, IDA PMID:20541477

Genes annotated directly: involved in, ISS; IEA (4):
- HOXA9 (homeobox A9)
- HOXB8 (homeobox B8)
- MEIS1 (Meis homeobox 1)
- MEIS2 (Meis homeobox 2)

Further genes annotated to more specific terms (57):
- ADIPOQ (adiponectin, C1Q and collagen domain containing)
- APCS (amyloid P component, serum)
- C1QC (complement C1q C chain)
- CALCA (calcitonin related polypeptide alpha)
- CARTPT (CART prepropeptide)
- CCL3 (C-C motif chemokine ligand 3)
- CEACAM1 (CEA cell adhesion molecule 1)
- CIB1 (calcium and integrin binding 1)
- DUSP18 (dual specificity phosphatase 18)
- ERFE (erythroferrone)
- FBN1 (fibrillin 1)
- FBXW7 (F-box and WD repeat domain containing 7)
- FSTL3 (follistatin like 3)
- GPR137 (G protein-coupled receptor 137)
- GPR137B (G protein-coupled receptor 137B)
- GPR55 (G protein-coupled receptor 55)
- H4C1 (H4 clustered histone 1)
- HOXA5 (homeobox A5)
- HOXA7 (homeobox A7)
- HSPA9 (heat shock protein family A (Hsp70) member 9)
- IL4 (interleukin 4)
- INHA (inhibin subunit alpha)
- INHBA (inhibin subunit beta A)
- INPP5D (inositol polyphosphate-5-phosphatase D)
- KISS1 (KiSS-1 metastasis suppressor)
- KISS1R (KISS1 receptor)
- KLF13 (KLF transcription factor 13)
- LDB1 (LIM domain binding 1)
- LILRB1 (leukocyte immunoglobulin like receptor B1)
- LILRB3 (leukocyte immunoglobulin like receptor B3)
- LILRB4 (leukocyte immunoglobulin like receptor B4)
- LRRC17 (leucine rich repeat containing 17)
- LTF (lactotransferrin)
- MAFB (MAF bZIP transcription factor B)
- MIR125B1 (microRNA 125b-1)
- MIR486-1 (microRNA 486-1)
- MYB (MYB proto-oncogene, transcription factor)
- MYC (MYC proto-oncogene, bHLH transcription factor)
- PF4 (platelet factor 4)
- PRDM16 (PR/SET domain 16)
- PRMT1 (protein arginine methyltransferase 1)
- PTPN2 (protein tyrosine phosphatase non-receptor type 2)
- QKI (QKI, KH domain containing RNA binding)
- RARA (retinoic acid receptor alpha)
- RUNX1 (RUNX family transcription factor 1)
- STAC2 (SH3 and cysteine rich domain 2)
- TAOK3 (TAO kinase 3)
- TCTA (T cell leukemia translocation altered)
- TLR3 (toll like receptor 3)
- TLR4 (toll like receptor 4)
- TMEM178A (transmembrane protein 178A)
- TNFAIP6 (TNF alpha induced protein 6)
- TRIB1 (tribbles pseudokinase 1)
- ZFP36 (ZFP36 zinc finger CCCH-type)
- ZFP36L1 (ZFP36 like 1 zinc finger CCCH-type)
- ZFPM1 (zinc finger protein, FOG family member 1)
- ZNF675 (zinc finger protein 675)

Identifier: GO:0045638
Synonyms: down regulation of myeloid cell differentiation; down-regulation of myeloid cell differentiation; downregulation of myeloid cell differentiation
Parent terms: is a negative regulation of cell differentiation; is a regulation of myeloid cell differentiation
Regulates: negatively regulates myeloid cell differentiation
Child terms with annotated genes: negative regulation of myeloid leukocyte differentiation (47); negative regulation of erythrocyte differentiation (7); negative regulation of megakaryocyte differentiation (6)
